Disease: Porphyria Cutanea Tarda
Species: Homo sapiens
Database: DisGeNET, curated associations
UMLS: C0162566
Class: Disease or Syndrome

Associated genes (4):
- UROD (uroporphyrinogen decarboxylase): score 0.90; CTD, UNIPROT; 21 papers
- HFE (homeostatic iron regulator): score 0.60; CTD, GENOMICS_ENGLAND; 0 papers
- CYP1A2 (cytochrome P450 family 1 subfamily A member 2): score 0.36; CTD; 1 papers
- CPOX (coproporphyrinogen oxidase): score 0.30; CTD; 1 papers
